# Berger disease

Organism: Homo sapiens
Source: Enrichr library Rare Diseases GeneRIF Gene Lists
Set type: genes associated with a disease
Resource: https://www.ncbi.nlm.nih.gov/gene/about-generif

Genes (114):
IL1RN, CRP, CCR2, AGTR1, CX3CR1, SERPINE1, CCL2, STAT4, SLC16A12, GSTM1, IL6, TNFRSF1B, COMT, SELP, TGFB1, KRAS, VEGFA, BRAF, CXCL12, PON1, IL1B, LPL, IL1A, NPHS2, MTHFR,
PIGR, IL1R1, PLA2R1, SERPINB7, TNF, APOE, CCR5, IGHMBP2, F2RL1, C5, IGF1, TNFSF13, CXCL1, BRCA2, PPARG, DPP6, ITGA2, HLA-DRB1, GNB3, C1GALT1C1, CFH, HLA-C, IL4, IL5RA, TLR2,
SERPINA1, CD14, CFHR1, APP, CMA1, TNFSF13B, IL18, FCAR, IL13, GSTP1, PLG, SELL, MEFV, ACE, EPHX2, NOD2, FCGR2A, NOS3, ADRB2, IL23R, AGTR2, MBL2, C1GALT1, ST6GALNAC2, TNNT2,
IGAN1, HAVCR1, IFNG, LTA, GSTT1, TLR9, HLA-B, IDH1, BRCA1, HMOX1, CDKN2B, CTLA4, MMP9, SCGB1A1, TFRC, CFHR3, MIR21, ADD1, SLC6A4, C3, CCN2, CDKN2C, CYBA, LCN2, CFHR5,
AGT, CYP11B2, IGHA1, SOD1, SPP1, SNCA, IL10, TNFRSF1A, TP53, NEFL, TLR4, EDN1, NPHS1, SELE
